Organism: Mus musculus
Source: miEAA, miRTarBase mature

microRNAs (2):
mmu-miR-24-3p, mmu-miR-149-5p

microRNA set: Coa3
